Organism: Homo sapiens
Source: GeneSigDB
Tissue: Stomach
Study organism: Human
Platform: affy_U133A
Source paper: PMID 17325667, Table3b1

Genes (20):
- CXCL11 (C-X-C motif chemokine ligand 11)
- AC073072.5
- CXCL5 (C-X-C motif chemokine ligand 5)
- CCL5 (C-C motif chemokine ligand 5)
- CXCL3 (C-X-C motif chemokine ligand 3)
- CXCL10 (C-X-C motif chemokine ligand 10)
- RSAD2 (radical S-adenosyl methionine domain containing 2)
- CXCL8 (C-X-C motif chemokine ligand 8)
- XAF1 (XIAP associated factor 1)
- SOD2 (superoxide dismutase 2)
- OAS2 (2'-5'-oligoadenylate synthetase 2)
- PTX3 (pentraxin 3)
- MX2 (MX dynamin like GTPase 2)
- VCAM1 (vascular cell adhesion molecule 1)
- OAS1 (2'-5'-oligoadenylate synthetase 1)
- IFI44L (interferon induced protein 44 like)
- ASNS (asparagine synthetase (glutamine-hydrolyzing))
- CXCL1 (C-X-C motif chemokine ligand 1)
- CXCL6 (C-X-C motif chemokine ligand 6)
- PSAT1 (phosphoserine aminotransferase 1)

Signature: Stomach_Mahadevan07_20genes_DownRegulated24HrTreatment
Table 3b. Overexpressed genes in GIST-S and GIST-R cells after 24 h of treatment with MP470 at 1  m: genes GIST-Sensitive+MP470 Abbreviations: GIST  gastrointestinal stromal tumors.
